Gene set: NTF4
Species: Homo sapiens
Database: Harmonizome dataset Guide to Pharmacology Protein Ligands of Receptors
Description: neurotrophin 4. This gene is a member of a family of neurotrophic factors, neurotrophins, that control survival and differentiation of mammalian neurons. The expression of this gene is ubiquitous and less influenced by environmental signals. While knock-outs of other neurotrophins including nerve growth factor, brain-derived neurotrophic factor, and neurotrophin 3 prove lethal during early postnatal development, NTF5-deficient mice only show minor cellular deficits and develop normally to adulthood. [provided by RefSeq, Jul 2008] (NCBI Entrez Gene Database, 4909)
Link: http://www.guidetopharmacology.org/GRAC/LigandDisplayForward?ligandId=4909
Set type: ligand (protein)
Association: receptor-ligand (protein) associations by expert curation
Measurement: association by literature curation

Genes (1):
NGFR
